Organism: Sus scrofa
Source: Gene Ontology annotations
Aspect: biological process
Evidence codes: IBA biological aspect of ancestor; IEA electronic annotation

Genes annotated directly (1):
- ACP3 (acid phosphatase 3): involved in, IBA; IEA

GO term: positive regulation of adenosine receptor signaling pathway
Any process that activates or increases the frequency, rate or extent of the adenosine receptor signaling pathway. The adenosine receptor pathway is the series of molecular signals generated as a consequence of an adenosine receptor binding to one of its physiological ligands.
Identifier: GO:0060168
Synonyms: positive regulation of adenosine receptor signalling pathway
Parent terms: is a positive regulation of G protein-coupled receptor signaling pathway; is a regulation of adenosine receptor signaling pathway
Regulates: positively regulates G protein-coupled adenosine receptor signaling pathway
